# camera-type eye photoreceptor cell differentiation

Organism: Macaca mulatta
Source: Gene Ontology annotations
Aspect: biological process
Evidence codes: IBA biological aspect of ancestor; IEA electronic annotation

The process in which a relatively unspecialized cell acquires the specialized features of a photoreceptor cell in a camera-type eye.

Genes annotated directly (2):
- PROM1 (prominin 1): involved in, IBA; IEA
- SDK2 (sidekick cell adhesion molecule 2): involved in, IEA

Further genes annotated to more specific terms (7):
CRB2, NRL, SOX9, RORB, THY1, LOC696443, SAMD7

Identifier: GO:0060219
Parent terms: is a eye photoreceptor cell differentiation; part of neural retina development; part of retina morphogenesis in camera-type eye
Child terms with annotated genes: retinal cone cell differentiation (4); retinal rod cell differentiation (5)
